Set: brimonidine
Species: Homo sapiens
Database: Harmonizome dataset CTD Gene-Chemical Interactions
Description: A quinoxaline derivative that has formula C11H10BrN5. (Chemical Entities of Biological Interest Ontology, CHEBI_3175)
Link: http://ctdbase.org/detail.go?type=chem&acc=C015620
Set type: chemical
Association: gene-chemical associations by manual literature curation
Measurement: association by literature curation

Genes (7):
- ADRA2A (adrenoceptor alpha 2A)
- AGT (angiotensinogen)
- CFTR (CF transmembrane conductance regulator)
- PRKCA (protein kinase C alpha)
- PRKCD (protein kinase C delta)
- RHOA (ras homolog family member A)
- SLC22A2 (solute carrier family 22 member 2)
